Organism: Homo sapiens
Source: Enrichr library ARCHS4 TFs Coexp
Set type: genes whose expression correlates most with the named gene across public RNA-seq samples
Resource: http://amp.pharm.mssm.edu/archs4

Genes (299):
AC009336.19, ACIN1, ADAMTS1, ADAMTSL1, AKT2, AL589743.1, ALX4, AMH, AMOT, AMOTL1, ANKRD26P1, ANKRD52, ANP32A, ATAD3A, ATF4, BCOR, BRD2, C1QBP, CACNA1G, CAD, CCT3, CCT7, CDC25A, CDC50B, CDH16,
CDK16, CDKN2A, CDT1, CEBPE, CEBPG, CHAF1A, CHERP, CKB, CNOT3, COCH, COL14A1, COL5A2, CSNK1E, CTAG2, CTB-50L17.10, DAZAP1, DDX11, DDX17, DDX39B, DEPDC1, DHFR, DHX9, DKK2, DUS1L, DZIP1,
E2F1, EDNRA, EEF2, EIF4G1, EMD, EME2, EMILIN3, ENPP6, ENTR1, EPHA5, ESPL1, EXO1, EYA4, FAM43B, FANCA, FANCI, FBXL19, FBXL21P, FBXO17, FKBP10, FLT4, FOXC1, FOXK2, FOXM1, FOXRED2,
FUS, FZD1, GART, GCN1, GEMIN4, GOLGA2P7, GTF3C1, HAUS5, HCFC1, HEATR1, HMX1, HNRNPL, HNRNPU, HNRNPUL1, HOXA10, HOXA11, HOXA13, HOXA4, HOXA5, HOXA6, HOXA9, HOXB3, HOXB5, HOXB6, HOXB8,
HOXB9, HOXC10, HOXC11, HOXC12, HOXC13, HOXC4, HOXC6, HOXC9, HOXD1, HOXD13, HOXD3, HOXD4, HOXD8, HOXD9, HSPA12A, HUWE1, ICMT, ILF3, INO80E, INTS3, IQGAP3, IRAK1, IRS4, ISL2, ISYNA1,
KANK4, KCTD15, KDM5C, KHDC4, KHSRP, KIF7, KLHL15, KLHL17, KMT2B, KPNB1, LARP1, LHX4, LINC02693, LMNB2, LRP3, MAZ, MBD3, MCM2, MCM3AP, MCM4, MDC1, MEOX1, MEOX2, MKI67, MNX1,
MTA1, MTOR, MYBBP1A, MYBL2, NAA10, NCAPD2, NCR3LG1, NEFL, NEMP1, NFATC4, NID1, NKX2-4, NKX2-5, NME4, NOC2L, NONO, NOP14, NR2F1, NR2F2, NSD1, NSD2, NT5C3B, NUCKS1, NUP133, NUP153,
NUP205, NXPH4, OSR1, PARP1, PAX2, PCDHGB1, PES1, PHGDH, PIP5K1A, PKDCC, PKN3, PNMA5, POGLUT3, POLE, POLR2A, POM121, POU4F2, PPP5C, PRAC2, PRDM13, PRDM6, PRKD3, PRKDC, PRPF19, PRPF8,
PRPS1, PRRC2A, PRRC2B, PTBP1, PTPN13, PWP2, RAC3, RAI1, RANBP1, RBBP7, RCC1, RNF187, RNF40, RP6-24A23.6, RPL22, RPL27, RPL4, RPL7L1, RPRM, RPS17, RPS2, RPS2P5, RPS4X, RRP1, RRP1B,
SAMD11, SAMD4B, SCML1, SCN4B, SELENON, SENP3, SERBP1, SESN2, SETD1A, SF3A2, SF3B3, SFPQ, SHMT2, SIX1, SIX4, SLC12A1, SLC34A1, SLC7A1, SLFN11, SMC1A, SMG5, SNRNP70, SOSTDC1, SPEN, SRCAP,
SRRM2, SRRT, SSRP1, STRN4, TAOK2, TASOR2, TBX1, TBX2, TCOF1, TFAP2A, TFDP1, TGFB2, THOP1, TICRR, TLX1, TMEM132E, TMTC2, TNPO2, TOMM20, TRAP1, TRIP6, TRRAP, U2AF2, UBA1, UBA2,
UBAP2L, UBE2E1, UBE2S, UBFD1, UBTF, UNC5B, URB2, WDR5, WDR62, WIF1, WIZ, XPO5, XPOT, ZBTB12, ZMYND19, ZNF282, ZNF503, ZNF512B, ZNF598, ZNF629, ZNF664, ZNF703, ZNF711, ZNF768

Gene set: HOXD10 human tf ARCHS4 coexpression
